Factor: ASXL1 (ASXL transcriptional regulator 1)
Species: Homo sapiens
Database: ChIP-Atlas target genes
Method: ChIP-seq peaks within 1 kb of the transcription start site, averaged over public experiments; at most 1,000 genes are listed

Genes ranked by mean peak score (1000):
CXXC1, XPO6, LEMD2, USP31, STRIP1, ZNF484, ZNF649, ZNF350, METTL3, CCDC124, TOR1A, NOP53, VPS35L, ZNF615, PTBP1, SZRD1, SLMAP, C1orf174, PRKCSH, ODAD3, RAB7A, TXNDC15, CCDC174, SLX4IP, FARSA,
TOMM40L, UQCRH, LRRC41, CDK5RAP2, CRADD, SH3BP5L, ZNF585A, RPL13A, TBC1D17, AKT1S1, FBXO31, NELFA, MAP1LC3B, NAPEPLD, CCDC167, DCP1A, PRR14, CPEB4, MED25, ECH1, TPGS1, DHX8, CARD8, TBL3, DAXX,
KNSTRN, SCYL3, NR1H3, ACP2, EXOSC2, SLC39A13, PRPSAP1, SPHK2, IMP4, VMA22, SSNA1, ANAPC2, DYNC2I2, FBXO38, KIF15, KIAA1143, CRK, NOC4L, DDX51, RPS27, FEM1A, PSMB5, KAT7, BROX, AIDA,
DEDD, RPS7, IPO8, SDF4, B3GALT6, THAP4, ATG4B, HACD2, S100A13, GHITM, CHTOP, RRM1, NUF2, MED23, YIPF2, TIMM29, CWC25, RBBP5, ZFP37, TYW2, CCAR2, UFD1, CDC45, RLF, PPIL4,
EIF2D, SLC35E1, ZFC3H1, THAP2, SHLD1, PTPA, CRAT, PREPL, CAMKMT, NDUFS2, NME1-NME2, NME1, TCP11L1, SNAP47, JMJD4, ZBTB11, RPS6KB2, ZNF614, SSBP1, ZNF524, FIZ1, ALG10B, SF3A3, MORF4L1, ZBTB45,
SEC13, RPS20, NUP214, GTF2H3, EIF2B1, TMEM222, CAMLG, NKAP, NOXA1, RACK1, KHDC4, ZBED5, PEX3, ADAT2, RPL18, MRPS31, CEP350, CNNM2, PNPLA6, ZNF688, MRPL52, UTP3, MRPL55, AQR, RPL29,
PPP2R3B, GALK2, COPS2, IPPK, FAM228B, MAGOH, NDUFS7, ZER1, SF3B6, PCIF1, HMGB1, USPL1, ALG10, TMEM91, B9D2, GET4, MRPL21, IGHMBP2, TUT1, SRSF11, LRRC40, INTS12, GSTCD, NFX1, RPL37,
RNF166, CTU2, ZC3H6, RBM28, KCTD5, CIRBP, IPO4, BRF2, EIF4G2, SFPQ, STX16, AURKAIP1, NELFB, NDUFS3, KBTBD4, SLC33A1, CCDC86, HNRNPUL1, SCNM1, LYSMD1, ZMPSTE24, TM9SF4, FOXJ3, INTS1, SSU72,
KNL1, NR3C1, DPAGT1, PHF7, BAP1, SASS6, MTMR9, MRPL44, SART1, ATXN1L, FBXL19, USP30, PUM3, MRPS18C, HELQ, GTF3C3, EIF3F, ATG5, MTRNR2L8, ATP13A1, DMAP1, CCDC59, DARS2, CENPL, AP2B1,
RPL12, LRSAM1, SEC22B, VPS52, RPS18, SKIC2, NELFE, MRPL40, HIRA, LRRC8A, KYAT1, TOR1AIP1, ZNF721, PIGG, LSG1, COPS8, MLEC, TRMT2A, RANBP1, TUFM, SH2B1, PSMF1, ZBTB40, ELOB, PSMC5,
FTSJ3, TMED10, TRIP4, TRMT61B, SLX9, NR1H2, TOP3B, SFSWAP, NDUFB5, MRPL47, TRIAP1, RCE1, SMG5, PGBD4, EMC7, FDXR, SLC24A1, INTS14, B4GALT7, VMA12, RRP15, POLDIP2, ZC3H3, MKRN2, TRUB2,
COQ4, SRPRA, MRPL2, KLC4, RPS14, MRPL1, SELENOH, TMEM242, TMEM41A, COX16, LARS2, ADPRS, METTL9, MTRNR2L2, MTR, CLK1, ISY1-RAB43, ISY1, RANBP6, DPY19L4, C6orf89, PDSS2, DUS1L, C1orf74, POMZP3,
YY1, SLC39A7, RXRB, CACYBP, REXO4, NMNAT1, LZIC, RWDD1, TTC4, RAD54L2, ADPGK, PPIH, ACOX3, EIF1AD, BANF1, NARS1, SLC35F5, DPP9, SLC39A3, POLR3D, RBSN, ZNF143, TRA2B, FRA10AC1, NUP107,
RUVBL1, INO80B, TRMT44, C8orf33, NUP133, ERLIN2, MRPS10, ZCCHC4, RBM8A, UBR4, KLHL20, EFTUD2, DNAAF19, RHOT2, GABPA, ATP5PF, USE1, COG2, CMTR1, ZNF577, RACGAP1, MRPL3, FANCD2, ORMDL3, DDX1,
ZNF668, ZNF646, ACSF3, KIF22, UROD, HECTD3, ZFAND2A, TSSK6, NDUFA13, EPRS1, LTN1, THEM4, UQCC4, RMND1, DCPH1, WDR24, MITD1, TMEM208, FBXL9P, NDUFA10, PSMD8, STX18, TMEM101, UBAP2, MRPS15,
OXSR1, ZC3HC1, ZNF185, SNRPD3, GUCD1, COPS7B, PLEKHM3, COMMD2, MRPS23, WDR36, RPS11, MAF1, OXNAD1, DPH3, YIPF3, POLR1C, MTIF2, FAF1, UBA52, PSMG3, GTF2H2C, RBM15B, PHB2, PDCD6, ZC3H11A,
GTF2H2, WDR53, FBXO45, DPH7, TRAK2, STRADB, RNF139, AP1G1, METTL25B, ISG20L2, ZNF408, ARHGAP1, PRRG2, NOSIP, TSN, DYNLT2, ERMARD, IBA57, SRSF3, LAMTOR5, PABPC4, RBM42, ERI1, RPS8, CRELD2,
ATG16L1, ALG12, KNTC1, EDF1, ZNF684, AAR2, COG1, WIZ, MRPL20, ATP9B, TVP23B, NSA2, GFM2, UCKL1, MAPKAPK5, DHX40, C18orf21, GTF2H2C_2, INTS5, WDR74, TOMM6, MMUT, CENPQ, MRPS28, MTHFSD,
MIA3, JRK, RMDN3, TSSC4, VPS37A, CNOT7, SNRPC, SLC39A9, ERH, MED20, BYSL, RAB6A, CSTF1, AURKA, ST3GAL3, NDUFB3, KRR1, HYCC2, SRRD, HPS4, CDK11A, SDE2, ZNF268, GOLGA3, MRPL16,
SDR39U1, PCID2, CUL4A, YJU2, SF3B5, PPIP5K2, GIN1, FBXW7, NFYC, CDK5RAP1, MTOR, UCHL5, RO60, PPP1R21, UBAC1, SUGT1, ECSIT, ZNF576, IRGQ, LAS1L, TTLL11, CHMP1B, EPN1, SMG8, AP3S2,
OPA1, GPAM, N4BP1, TPRKB, COMMD1, CCT4, TATDN3, NSL1, VIRMA, PURB, FBXL18, RANBP2, WDR83OS, WDR83, COX19, TUBGCP6, TIGD1, EIF4E2, SLC25A44, JOSD2, ERCC5, WDR70, C12orf43, PLD3, C19orf47,
TBP, PSMB1, DRG2, MRPL45, DNAJC11, ALKBH3, TACO1, NCBP2AS2, NCBP2, SUPT5H, ASPSCR1, EIF3D, RRP1, RPL27, SPTLC1, GART, FAM193B, WDR18, TEFM, TTC13, CIPC, HCFC1, IPO11, WHR1, DXO,
MAP3K7, KATNB1, C1D, LAMP1, AASDH, GUK1, SBDS, RPA2, XAB2, TRIT1, USF1, ZFPL1, CDCA5, CCNT1, CHMP4B, RPL9, MED18, LIAS, DCAF10, SNRPE, PLPBP, GRPEL2, NOLC1, SERP1, EIF2A,
SENP5, RTN4IP1, QRSL1, TYW1B, BCAS2, HAUS5, PINX1, KPTN, USP16, RER1, MORN1, ILF3, MAN2C1, HUS1, PHF5A, ACO2, ANKRD40, TYW3, CRYZ, VPS4B, MRPL24, ATE1, TTC1, HNRNPD, PRPF6,
PRRC2A, BOD1L1, PPP1R15B, TPT1, TBC1D22A, USP19, SAR1B, NUP153, SVBP, ERMAP, TFB2M, CNST, RPS3A, TYW1, RTF2, KLHDC2, XPNPEP3, ST13, TCF4, DNAJC14, COA6, CIAO3, MRPS14, PUF60, PNISR,
ANAPC5, PKN2, PSMD3, GPSM3, POLR2J3, EIF3K, ZNF596, TTC31, CCDC142, NDUFV1, VPS28, MPHOSPH10, MCEE, SMG7, DDX19A, SRP9, TRAPPC4, RPS25, DHDDS, PSMB7, UQCC6, UFC1, RPL6, PSKH1, AP3D1,
DUSP12, EMC4, FAM149B1, ECD, TBPL1, PEF1, GEMIN7, NOP9, NCDN, KIAA0319L, DHRS1, CHD1L, UBL7, SCAND1, TMEM187, DUS2, DDX28, MAP4K1, PEX10, ZNF613, PDE4A, FUZ, PRKAB2, RPL8, RIC8A,
BET1L, SIRT2, RPS12, NFKBIB, ARHGEF1, ZCCHC9, TMEM71, PHF20L1, CPSF1, RPL3, HDAC4, TSPAN10, NPLOC4, ACAD9, OAZ3, MRPL9, SARS2, MRPS12, TIGD6, HMGXB3, CHERP, TSLIG2, HINT3, CACTIN, SCRIB,
MRPL4, WDR11, NACA, ATXN7L2, PHF8, PRSS27, NDC80, METTL4, RPLP2, USP42, SLC25A3, NUP54, NFKBIL1, ATP6V1G2, PPIE, DRAP1, C11orf68, TMCO1, PIH1D2, NKAPD1, RPS26, EIF3G, COPS4, DESI2, GPR137,
GLI4, ATAD3A, CFAP410, ATP5MJ, UBE2G1, CGGBP1, SNX29, SIVA1, MDN1, GOLGA5, NUDCD3, FRG1, ZNF585B, SURF6, POLR2M, LUC7L2, FBXO22, FMC1-LUC7L2, HARBI1, ATG13, ZNF764, TEDC1, BLOC1S5, TTC14, UBE2J2,
POR, RFC2, SDHD, BRIX1, CHFR, YKT6, RAF1, NXF1, MTF2, UTP25, RNF220, ZNF846, CSDE1, DNTTIP2, PPIA, NOP16, HIGD2A, MTBP, MRPL13, DCAF8, ASB6, SDHAF3, SEC16A, C9orf163, HSPE1-MOB4,
HSPE1, HSPD1, ARF1, CTCF, ZDHHC4, SPTY2D1, FBXW2, SNRNP200, MRPL58, HEXIM2, LONP1, CATSPERD, GOLGA1, PPIL1, GARS1, OTUD7B, EXOSC4, C3orf38, BNIP1, SUGP1, MAU2, REXO1, SF3B2, SRSF2, MFSD11,
TTC17, CTDP1, TMEM131, TIMM9, KIAA0586, FMC1, HEXD, NOL6, ZC3H18, TFPT, PRPF31, VTA1, NMBR, EEF1A1, RFXANK, BORCS8, INTS4, PNKD, AAMP, TAF13, GTF3C6, TLN1, CUEDC2, CREB3, ZNF26,
NCAPH2, LMF2, SUPT7L, SLC4A1AP, MRM3, GLOD4, ARHGEF7, RPS28, NDUFA7, YWHAE, ROMO1, NFS1, TOMM22, HBS1L, HIPK1, ZBTB17, POLR2C, SLC35B1, EXO5, MIB2, SNRPB, PTRHD1, CENPO, PTPN11, LMBR1,
CNOT6, TMEM167B, CDK11B, ZNF791, ZNF490, NKIRAS2, DNAJC7, HARS2, HARS1, SRRT, ZDHHC3, PCBP2, EXOSC7, NCOA5, IFRD2, MRPS34, EME2, VCPKMT, TERF2, RTEL1, MPC2, DCAF6, ZNF165, MRPS33, ELOC,
CAP1, YTHDC1, TAF11, TMEM69, PWP1, SF3A1, CCDC157, KIZ, RBM25, TANGO6, PPP1R37, ZNRD2, MRPL48, ZC3H10, UBE4A, MAP3K13, SLC35A3, RPS16, LSM5, SMU1, TIPRL, COX7A2, E4F1, EIF2B3, GTF3C2,
TMEM68, TGS1, SLC25A32, HEMK1, DCAF13, FCF1, AREL1, STOML1, CLK3, CHCHD5, DNAJC25-GNG10, DNAJC25, USP20, C9orf78, UBXN6, POLDIP3, SEC11A, WARS2, BRMS1, SLC71A2, CALR3, C19orf44, NSUN5, TBC1D13, ZNF747,
DHPS, CSNK1A1, WDR43, MRPS35, SPRYD4, FBXW9, BRAF, UQCC1, TRDMT1, TBC1D19, DDX41, DCTN6, NAT10, ZFX, HEXIM1, EDC4, C7orf25, NOL12, RARS1, NOL11, PALB2, DCTN5, CDK12, TMEM183A, STRN4,
FKRP, POLR3B, VCPIP1, HPS5, GTF2H1, C8orf44-SGK3, TMEM181, ERCC6L2, E2F4, ACTR3B, PRCC, SECISBP2, METTL13, EXO1, ELP3, ATR, TOMM20, AOPEP, NOL8, DDX49, COPE, CENPP, CATSPERG, ING4, ZNF770,
SZT2, MED8, PCNX3, PDCD2, NCSTN, COPA, TRIP13, BRD9, SDHAF2, CPSF7, RPTOR, PIGQ, ZFP62, MVB12A, GATB, RPL34, SRFBP1, DIDO1, SACM1L, NUCKS1, ENDOV, BMS1, MTX1, SNF8, TRMU
